t58-heart_consensus
Rattus norvegicus (genes given as human orthologs), Harmonizome dataset MoTrPAC Rat Endurance Exercise Training

Set type: tissue sample
Association: gene-tissue sample association by differential expression of gene across tissue samples
Measurement: gene expression by RNA-seq

High expression (643):
GPC1, ENO3, IVNS1ABP, PDZD2, CCNG1, FITM2, HSPB6, CCPG1, UCP2, PLIN4, KLHL40, TRIM72, AKAP1, TFRC, FBXO31, ITGA7, EIF4A2, SLC6A8, PKM, NDRG2, CXCL11, PLIN5, SPARC, BCAT2, CX3CL1,
RILPL1, AGPAT3, HSPA5, SH3BP5, LGMN, EPAS1, HCN2, CKMT2, COQ10A, SORBS3, SYNJ2BP, MKNK2, HMOX1, ZNF106, PARM1, CD63, TRIM50, PER2, TENT5C, MIDN, SLC41A3, WFDC1, ULK1, ACSL6, LAMB2,
HS6ST1, GOLGA4, BNIP3, GABARAPL1, PCMTD1, OPTN, SLC16A1, SCP2, ECH1, TMOD1, B3GALT2, HYOU1, PDK2, FDFT1, LRRC2, CDV3, PAM, RIMS1, MREG, C2CD4B, DHRS3, KLHL13, SACS, NAMPT, FOXO4,
NID1, PLA2G7, INKA2, ALAS1, HAMP, SQSTM1, FABP3, LDB3, DSP, MYL12A, PTGR1, CHKA, PTPRS, ERN1, PDHA1, IGFBP5, DDR1, CASQ1, HK2, HERPUD1, PYGM, MSRB3, TXLNB, ABHD2, ATP1A1,
IGF2R, MYCBPAP, PCNT, PTPRB, NCAM1, NOTCH3, ANKRD50, DGAT2, ECPAS, ART3, ALAS2, ATP1A3, NDRG4, ACADL, IGSF1, SORBS2, H1-2, ABCC9, LDHB, SLC4A1, SLC25A5, LCP1, BSG, KIF5A, DLD,
FMO1, PTEN, RBFOX1, MYBPC3, CSDC2, PDLIM3, ADAMTSL4, FXR2, CDH5, CXCL9, ADRA1D, LBH, CTSL, CLIC5, ARHGEF37, UGP2, COL15A1, EEF2, ALDH2, CLCN3, WLS, MCF2L, TXNRD1, PELO, AQP7,
SPRYD7, DHDDS, POR, KCNA2, CCDC141, NRAP, KLHL31, GAA, TRNT1, GSN, EIF1, EHD2, CIAPIN1, BAALC, BMP10, MYH7, DNAJB2, AHNAK, HSDL2, PTCD3, MAN1A1, USP4, RPSA, ATF4, MYOZ2,
GRAMD2B, ZNF423, FLNA, BFAR, ADCY5, MYADM, HBB, CEP83, DBT, TRABD2B, TUBA4A, CAVIN4, SMARCA2, SLC2A4, ENG, PNPLA7, TUBA1B, PPFIBP1, PROB1, PTMS, ASB2, TUBA1A, KDM3A, LIMS2, AGL,
CRIP2, MAPT, MYLIP, EIF6, PCYT1A, BCL6, PDLIM1, UBE2D1, CMYA5, PTPRR, TUBB4B, FHL1, ACAA2, ADCY6, HSPB1, SPARCL1, ARHGAP21, ALOX15, CUL3, RPL13A, ATP5MC3, CHKB, MYLK, ATP6AP1L, DNAJB4,
FXYD1, GPCPD1, KDR, RPL34, SEPTIN7, TECRL, HIPK2, GOT1, IRF1, SNX33, ABCD3, AMIGO1, IDH3A, AP1S2, PHYH, IRF7, ADGRL1, MASP1, CORIN, RASGRP3, FABP4, NCOR2, TSC22D1, SLIT1, GPX3,
ARRDC2, MYL3, NEU3, BCL9L, CAT, PSME4, EWSR1, MMP11, DCDC1, PNPLA8, ATP6V1G2, PPFIA1, RYR2, SERPINH1, MCCC1, BDH1, MYOM2, ABHD18, CLIC2, COQ9, HCCS, FRY, BMP1, RPL17, NOL3,
NDUFA11, CDH13, NRDC, MTCO2P12, NOTCH4, COPS2, GDF11, NDUFA12, MFN1, SULT1A1, BTBD1, PTGDS, ARHGAP1, SETD3, JUND, PFKFB3, S100A6, XIRP2, DGLUCY, ATP5F1D, GLUL, TNS2, NDUFB4, SEMA3C, CDH17,
G3BP2, SLC25A20, SLC12A7, DSTN, SRL, RPL3L, ZFP91, RACK1, TUBB, GAS6, NEXN, CLIP1, ARHGAP5, CSDE1, ME1, TPPP, EIF3J, LMOD2, PHYHD1, TRIM63, MAPKAPK2, FAM120A, FOXO3, CXCL10, MYPN,
NDUFB7, SGCB, CD93, RPS15, UBE2M, SYNPO, WNT9B, RETSAT, RPS10, CCN5, CDC37L1, FBXL22, DYNLL1, JUNB, PRRT1, DECR1, BCAN, FKBP9, COMP, LRTM2, NDUFS1, PLD3, ACADVL, FHL2, GNA12,
UQCRB, ATP5PB, CACNA1H, RHOB, ACTA2, SCN1A, P2RX5, RASD2, TP53I3, ATP5MC1, LRRC39, ACADM, USP24, TBKBP1, CCDC78, NFE2L1, VOPP1, PRKG2, BRD4, DLST, GRN, VEGFD, ATP5F1A, ACACB, SERF2,
FMO2, NAV2, CST3, COL4A1, MAPK9, CCNA2, MACROD1, ACAT1, MYBPC1, USP13, DNAJA1, LARP1B, IPO7, ACAP1, LTBP4, SH3GLB1, MYBPHL, MTHFR, RPL5, RPL4, RTN4RL2, RNF13, TMEM140, RNF213, AMD1,
PRKAG1, APOO, WDR6, RPL15, MAT2A, AP3B1, UBA52, CDHR5, H3-3B, NPTN, HCRTR1, PCK1, CYB5B, PTGR2, LGR6, KLHL21, RAB11B, RTN2, DDAH1, RPL6, ITGA5, HGS, SVEP1, FGF1, TPPP3,
EEPD1, ARFGEF1, CACNA1A, EHD4, ACTB, FGF16, TCP11L2, TRIM55, TAPBP, PPP1CB, RPS25, RPL35, CASP7, MRPS21, SLC6A17, FBXO40, RPL13, MMACHC, CRLF1, ACTA1, CEBPB, NDUFB10, SMPX, GATD3, DNAJC21,
RPL32, DLG1, HIC1, HSPA4L, SOCS6, KLHDC8B, KDM6B, JAK1, RASAL2, HSPA9, FAM117B, MYL4, FNDC3B, CDH23, LRRC20, HADHA, LDHA, FBXW8, UBALD2, VEGFA, CHD3, FHOD1, SPSB1, AKR1A1, BAG3,
PRRC1, SOX7, EIF4G2, SDCBP, FAM163A, SUB1, STK35, VBP1, VDAC1, ASPN, BCL2L1, PITX3, NICN1, AGAP3, JADE1, RPL8, RASL11B, HRC, HYAL2, ID1, RYR3, ARID5A, DDN, UBAP2L, TMEM50B,
KCNK3, MGLL, BST2, ADGRF5, SLC28A2, RBL2, PTPRH, BEST1, ABHD1, PABPC4, CRYBB1, FURIN, MIA2, FGF13, HR, CEP164, VWA5A, SEC14L5, FAM162A, DAB2IP, ABCG1, MAST2, RP1, PIK3R3, LIMD1,
KLHL33, ESM1, TAGLN, SBK3, VASH1, SLC22A17, TNS3, PLN, GATA3, C1QTNF9, CDC42EP1, KTN1, DPM1, KANSL3, EPHA4, LYRM7, ITGB1BP2, CSRP1, SMARCC1, SLC25A25, GNAO1, PPP1R3A, TNNT2, CPT1B, SUCLA2,
APLNR, ECI1, CEP131, RNF115, GBP5, DPAGT1, CLEC14A, RPL24, IDE, CHAD, PDLIM5, SALL3, JPH2, MAP1A, PAPLN, CAST, LOXL4, FKBP3, PTGFRN, ARL8B, STEAP2, AFG3L2, ADRB1, ADRA1B, USP2,
ACYP2, SHOX2, GSTZ1, DAP, ACOT9, GOT2, CACNB2, CALHM5, HIF3A, CILP2, ADAMTS7, SMYD1, NMD3, OPA1, FCER2, HIGD1A, NBEAL2, ATP5MG, MPHOSPH8, BUD31, RPL18, SLN, NCAPG2, SPTA1, MT1A,
FMN1, FOXP3, FAAP100, TPRA1, OTUD1, BCKDHB, COL4A3, SLC9D1, RPL36, TRIL, SMTN, OTULIN, RPS17, C6, GATA6, BCAP29, PARP9, RUBCN, ARHGAP20, TANGO2, DYSF, ANXA3, LRRC49, ACTC1, PIP5K1C,
GADD45A, TMEM209, MISP3, UBE2D3, SYNJ2, RPL29, SUMO1, AGFG2, KIF19, TXN2, RTL3, DGKE, PPP2R1A, TCN2, SHROOM2, IQUB, GPIHBP1, ATXN2L
